Gene list: fatty acid biosynthetic process (GO:0006633)
Species: Caenorhabditis elegans
Database: WormEnrichr library GO Biological Process AutoRIF Predicted zscore
Set type: genes predicted for the term from their co-expression with genes already linked to it

Genes (200):
B0272.4, pgp-11, rig-6, ace-2, soc-2, ras-2, exc-5, kola-5, pmt-1, nhx-4, pqm-1, C08F11.13, T20B3.1, ZC190.4, nhr-69, lonp-2, itx-1, T19D12.6, fat-2, gcp-2.1, T12B3.3, apm-1, pde-4, catp-7, fbxl-1,
fard-1, nhr-130, F07H5.5, ppm-2, tps-1, alh-5, F42G2.2, acs-17, siah-1, mfsc-1, cpna-1, camt-1, mab-31, ifo-1, cyp-33C7, math-26, pho-4, syx-2, T01E8.1, acl-7, drh-2, brp-1, ets-4, tep-1, ceeh-1,
zipt-2.1, pamn-1, mak-2, pes-7, Y32F6B.1, C44H9.5, ZK1290.13, gly-6, nhr-120, hda-4, scav-1, fut-1, ncx-2, nhr-173, nhr-88, C34F6.10, B0303.11, cpz-2, F46G10.2, gei-1, ZK470.2, ctl-1, acs-14, T19D12.2, acs-22,
F55H12.3, tps-2, unc-83, swt-1, kgb-1, smp-2, dnj-20, dhrs-4, gon-2, plc-2, Y70G10A.3, ifb-2, mnk-1, cyp-34A9, ncr-1, acl-12, ptr-24, nrfl-1, nhr-14, pde-6, zip-9, dhs-2, glc-1, pmp-2, hir-1,
tpa-1, R11F4.1, ZK550.6, str-176, ceeh-2, dhs-28, pnp-1, sup-37, ZC443.3, rskn-2, acds-10, plc-1, egl-10, crim-1, ncs-2, egl-15, F21D12.3, C24A3.4, bar-1, vhp-1, F28C1.3, math-3, nhr-5, unk-1, alh-4,
K07E3.4, cest-26, sma-10, prx-13, F54D1.6, K03A11.5, F21A3.11, C52E2.5, akap-1, gpd-3, F45D3.4, F32B5.6, fshr-1, mgl-2, egl-8, sma-6, C14A4.12, srr-4, dlk-1, F26A3.4, sma-9, F40B5.2, frm-7, alh-12, bam-2,
gpd-2, npr-28, ptr-13, acox-3, ucr-2.1, oac-46, Y47G6A.5, ptr-8, pes-4, hpd-1, ivns-1, sek-1, dct-6, upb-1, wdr-62, nhr-126, R07E3.1, ctl-2, C49A9.6, nhr-101, klf-1, ampd-1, azin-1, C27H5.2, tmem-135,
lpin-1, mrp-1, nhr-144, ipla-7, saeg-1, klp-4, lfe-2, nhr-45, kcc-2, tax-6, mak-1, gob-1, C32F10.4, Y51A2D.13, F41C3.2, pbo-4, lgmn-1, acy-3, D2030.2, hif-1, egl-44, adah-1, hlh-11, Y15E3A.4, atgp-1
